Organism: Rattus norvegicus
Source: Gene Ontology annotations
Aspect: biological process
Evidence codes: ISO sequence orthology

Genes annotated directly (1):
- Hes1 (hes family bHLH transcription factor 1): acts upstream of or within, ISO

GO term: negative regulation of cell fate determination
Any process that stops, prevents or reduces the frequency, rate or extent of cell fate determination.
Identifier: GO:1905934
Synonyms: down regulation of cell fate determination; down-regulation of cell fate determination; downregulation of cell fate determination
Parent terms: is a negative regulation of cell fate commitment; is a regulation of cell fate determination
Regulates: negatively regulates cell fate determination
